Transcription factor: SCRT2 (scratch family transcriptional repressor 2)
Species: Homo sapiens
Database: ChEA3 tissue library, liver
Content: genes co-expressed with the factor in samples of this tissue

Co-expressed genes (300):
AMTN, ZNF877P, IGHD3-22, CTC-233O10.1, OR1I1, IGLV3-6, ZCCHC13, IGHEP1, AC005040.3, RP11-812E19.10, CEND1P1, SLC4A1APP2, EIF4A3P1, TRIM77BP, IGKV2-38, MTND1P18, DCAF13P2, IGHVII-22-1, MYPN, RP11-74D3.2, RP11-229P13.27, RP11-476J6.1, RP11-226F19.1, XGY1, OR6N1,
RP11-546B8.6, KRTAP17-1, MAP1S, SMARCE1P4, CDKN2A, RP5-1136G13.1, CYCSP6, CEBPE, RP11-65B23.3, AE000658.25, MLNR, RP11-815I9.3, MRPS5P3, AC008984.5, USP17L13, RP11-428O23.1, HNRNPAB, FBXL14, OR4F6, HPCAL1, AL031601.5, CTD-2135J3.4, KRT81, AC103563.5, RP11-718M20.5,
OTUD1, ZACNP1, PLCE1P1, AC024162.2, IRAK1, EGR4, AVPR2, SF3A1, AC009065.1, TMEM250, L1CAM, TRBV5-3, PGLYRP1, NCOR2, PRTN3, SLC43A2, RP11-342M3.2, ANKRD63, ELANE, FMNL1, PRRT4, RSPH4A, CDK5R2, KLF2, TP53TG3HP,
LMO1, HCFC1, GRIN2D, YBX1, RAD51L3-RFFL, MPO, CYCSP12, AZU1, BRK1P2, RP11-19P22.3, IGHV3-54, DOK3, RIMS4, RP11-497J7.1, OSCAR, GAS2L1, LHX5, MAP7D1, MMP25, MMP9, BASP1, LLNLF-173C4.2, CH17-333M13.1, C5AR1, OSM,
CTD-2278I10.6, DMRTA2, LTF, GPR84, NDOR1, RP11-350O14.18, FUT7, SCAF1, SLC11A1, CDC25B, BAG3, PDXK, LAS1L, RETN, RP11-321E2.9, WDR4, RP11-192H23.4, RRP1B, DEFA1B, LARP1, DDX23, NCF1B, TCOF1, SPI1, SLC38A9,
LCE5A, NKAIN1P1, BRPF1, POLR2A, RP11-846F4.11, KIAA0930, TLX3, NTNG2, RP11-492C2.1, CHRNA9, GPR156, BCAS2P3, SHISAL1, TLE3, PRPF8, IGHJ1, TKT, GMIP, DPY19L2P5, IGHV3-72, IRS2, MLLT1, GABRQ, KLF14, CBX2,
CA1, FOXM1, CHERP, CEBPB, USP5, RELT, HK3, KIAA0319, NOTCH1, OR13H1, RAB44, NCF1, RABL6, G6PD, DEFA4, DIO2, SIX2, FBRSL1, ELOCP12, ELOCP6, RP11-241M13.2, ULK1, SH2B2, QSOX2, SEMA6B,
CTSG, RAVER1, AGAP2, GPR132, RAD21, F8A2, MCCD1P2, NUP188, IL1R2, CTD-2161E19.1, NPY4R2, MRM3P2, OR51L1, KMT5AP1, KIF18B, RP11-958N24.1, NONO, GBX2, IGHA2, C15orf40, CHAF1A, IGHG2, PITPNM1, DEFA3, PFAS,
TNK2, RGS19, DNM1P24, SETD1B, BPI, MMP8, FAM78A, PFN1, NPY4R, INCENP, PNPLA1, ZNF628, NLRP3, AC006987.6, LTB4R2, OR51F5P, DHX37, CD83, PGAM5, IGFL1P1, HOXC5, RP1-85D24.1, IGHV3-76, HNRNPM, PSAP,
PWP2, MAFG, NTF6A, C10orf55, XXBAC-BPG299F13.15, RP11-636N17.1, RP1-85D24.3, AP5B1, IL1B, OR8J1, MAP3K10, SENP3, BARHL1, KRT9, CH17-60O17.7, KCNJ12, MIDN, SRRM1P2, PAX4, ELF4, ADCY3, MYBL2, ZNF746, CLSPN, NEUROG2,
PRAM1, NFAM1, DEFA1, RPL8, UHRF1, KRTAP10-13P, RP11-312A15.1, BOD1P2, TOR4A, LMTK1, SEC16A, STXBP1, IRGC, AP1B1, SPINK6, WAS, NELFB, CTBP2P1, CSF3R, OR2B11, RP11-98H4.1, GTSE1, LILRB2, FARSA, CRYBA2,
SIGLEC20P, RP11-321E2.8, GCN1, GNG13, HCN2, RP11-321E2.7, CEACAM4, NACC1, INTS1, LRFN4, LA16C-60G3.5, RP11-1281K21.9, UGT1A7, POLD1, CH17-8C20.4, MYBBP1A, TWNK, PLEKHM2, NSUN2, SETD1A, GPR32P1, RP11-278J20.2, RP11-778D9.9, CAD, TBC1D3JP
